Structure: premacula segment of distal straight tubule of renal cortex
Species: Mus musculus
Database: Alliance of Genome Resources curated wild-type expression
Identifier: EMAPA:31379
Parent terms: part of distal straight tubule of renal cortex
Aspect: anatomical structure

Genes expressed here (9):
- Tnnc1 (troponin C, cardiac/slow skeletal): (TS28, RNA in situ)
- Calm2 (calmodulin 2): (TS28, RNA in situ)
- Spp1 (secreted phosphoprotein 1): (TS28, RNA in situ)
- Clcnka (chloride channel, voltage-sensitive Ka): (TS26, RNA in situ)
- Umod (uromodulin): (TS28, immunohistochemistry); (TS28, RNA in situ)
- Ctnnb1 (catenin beta 1): (TS28, RNA in situ)
- Fxyd2 (FXYD domain-containing ion transport regulator 2): (TS28, RNA in situ)
- Mt1 (metallothionein 1): (TS28, RNA in situ)
- Slc12a1 (solute carrier family 12, member 1): (TS28, RNA in situ)
